Gene list: TG(18:0/18:2(9Z,12Z)/18:3(9Z,12Z,15Z))
Species: Homo sapiens
Database: Harmonizome dataset HMDB Metabolites of Enzymes
Link: http://www.hmdb.ca/metabolites/HMDB45093
Set type: metabolite
Association: protein-metabolite associations by manual literature curation
Measurement: association by literature curation

Genes (34):
PNLIPRP2 MOGAT1 APOE CD36 MOGAT2 CETP CPT1B LIPC CPT2 CPT1A CES1 APOC3 DGAT2 LIPG APOA5 MTTP DGAT1 LIPF SLC27A1 P4HB LIPE MOGAT3 PLB1 PNLIP PNLIPRP1
APOA4 PNPLA4 APOA1 PNPLA3 LPL LIPA APOB MGLL CEL
